Organism: Homo sapiens
Source: Alliance of Genome Resources disease annotations
Evidence codes: IAGP association of genotype and phenotype

Associated genes (1):
- GCH1 (GTP cyclohydrolase 1): implicated, IAGP; IAGP PMID:9647318

Disease: DOPA-responsive dystonia
A dystonia characterized by generalized dystonia, diurnal fluctuation of symptoms, and a dramatic therapeutic response to L-dopa that has material basis in heterozygous mutation in the GCH1 gene on chromosome 14q13.
Identifier: DOID:0090043
Synonyms: autosomal dominant Segawa syndrome; DOPA-responsive dystonia, autosomal dominant; DOPA-responsive dystonia with or without hyperphenylalaninemia; DRD; dystonia 5; dystonia 5, Dopa-responsive type
Parent terms: is a autosomal dominant disease; is a autosomal recessive disease; is a dystonia
